# NONMMUG002493

Organism: Mus musculus
Source: miEAA, NPInter mature

microRNAs (49):
mmu-miR-381-3p mmu-miR-29c-3p mmu-miR-199b-5p mmu-miR-294-3p mmu-miR-6341 mmu-miR-670-3p mmu-miR-136-5p mmu-miR-6342 mmu-miR-500-3p mmu-miR-291a-3p mmu-miR-191-5p mmu-miR-1251-5p mmu-miR-295-3p mmu-miR-181c-5p mmu-miR-6382 mmu-miR-140-5p mmu-miR-6389 mmu-miR-107-3p mmu-miR-302b-3p mmu-miR-6370 mmu-miR-324-5p mmu-miR-7220-3p mmu-miR-409-3p mmu-miR-103-3p mmu-miR-876-5p
mmu-miR-15b-5p mmu-miR-181b-5p mmu-miR-181d-5p mmu-miR-199a-5p mmu-miR-539-3p mmu-miR-301a-3p mmu-miR-15a-5p mmu-miR-338-3p mmu-miR-292a-5p mmu-miR-302d-3p mmu-miR-290a-5p mmu-miR-29b-3p mmu-miR-6353 mmu-miR-497a-5p mmu-miR-181a-5p mmu-miR-293-5p mmu-miR-155-5p mmu-miR-721 mmu-miR-423-3p mmu-miR-130b-3p mmu-miR-802-5p mmu-miR-342-3p mmu-miR-301b-3p mmu-miR-501-3p
